Panel: Hyperinsulinism
Organism: Homo sapiens
Source: PanelApp Australia gene panels (green: diagnostic grade; amber: borderline; red: low evidence)
Parent terms: is a Endocrine disorders

Genes on the panel (35):
- ABCC8 (ATP binding cassette subfamily C member 8): green, (both monoallelic and biallelic; Diabetes mellitus, noninsulin-dependent MIM#125853; Diabetes mellitus, permanent neonatal 3, with or without neurologic features MIM#618857) PMID:21054355 PMID:32027066
- ADK (adenosine kinase): green, (biallelic; Adenosine kinase deficiency MONDO:0100255)
- AKT2 (AKT serine/threonine kinase 2): green, (monoallelic; Hypoinsulinemic hypoglycemia and body hemihypertrophy - MONDO:0009416) PMID:21979934 PMID:24285683
- CACNA1C (calcium voltage-gated channel subunit alpha1 C): amber, (monoallelic; Hyperinsulinism, MONDO:0002177, CACNA1C-related; Timothy syndrome, MIM#	601005) PMID:35897673
- CACNA1D (calcium voltage-gated channel subunit alpha1 D): amber, (monoallelic; Hyperinsulinism; heart defect) PMID:28318089 PMID:23913001
- CDKN1C (cyclin dependent kinase inhibitor 1C): green, (monoallelic; Beckwith-Wiedemann syndrome due to CDKN1C mutation MONDO:0016476)
- CREBBP (CREB binding lysine acetyltransferase): green, (monoallelic; Rubinstein-Taybi syndrome 1, OMIM #180849) PMID:31137009 PMID:33442921
- EIF2S3 (eukaryotic translation initiation factor 2 subunit gamma): red, (x-linked; MEHMO syndrome, MIM# 300148) PMID:30878599
- EP300 (EP300 lysine acetyltransferase): green, (monoallelic; Rubinstein-Taybi syndrome 2, OMIM #613684) PMID:31137009 PMID:33442921
- FAH (fumarylacetoacetate hydrolase): green, (biallelic; Tyrosinemia type I MONDO:0010161)
- FOXA2 (forkhead box A2): green, (monoallelic; Hyperinsulinaemia) PMID:29329447 PMID:28973288
- GCK (glucokinase): green, (both monoallelic and biallelic; Diabetes mellitus, noninsulin-dependent, late onset, AD (MIM#125853); Diabetes mellitus, permanent neonatal 1, AR (MIM#606176)) PMID:19790256
- GLUD1 (glutamate dehydrogenase 1): green, (monoallelic; Hyperinsulinism-hyperammonemia syndrome, MIM# 606762) PMID:11214910 PMID:11297618
- GPC3 (glypican 3): red, (x-linked; Simpson-Golabi-Behmel syndrome, type 1	MIM#312870) PMID:20301398
- HADH (hydroxyacyl-CoA dehydrogenase): green, (biallelic; 3-hydroxyacyl-CoA dehydrogenase deficiency, MIM# 231530; Hyperinsulinemic hypoglycemia, familial, 4, MIM# 609975)
- HK1 (hexokinase 1): green, (monoallelic; Hyperinsulinism MONDO:0002177, HK1-related) PMID:23859901 PMID:36333503
- HNF1A (HNF1 homeobox A): green, (monoallelic; Diabetes mellitus, insulin-dependent, 20, MIM# 612520; MODY, type III , MIM#600496) PMID:9097962 PMID:9112026
- HNF4A (hepatocyte nuclear factor 4 alpha): green, (monoallelic; Fanconi renotubular syndrome 4, with maturity-onset diabetes of the young, OMIM #616026; MODY, type I, OMIM # 125850) PMID:31875549 PMID:24285859
- HRAS (HRas proto-oncogene, GTPase): green, (monoallelic; Costello syndrome MONDO:0009026)
- INSR (insulin receptor): green, (both monoallelic and biallelic; Hyperinsulinemic hypoglycemia, familial, 5, MIM#	609968) PMID:15161766 PMID:26691667
- KCNJ11 (potassium inwardly rectifying channel subfamily J member 11): green, (both monoallelic and biallelic; {Diabetes mellitus, type 2, susceptibility to} 125853; Diabetes mellitus, transient neonatal, 3 610582) PMID:18250167 PMID:11395395
- KDM6A (lysine demethylase 6A): green, (other; Kabuki syndrome 2, MIM#	300867)
- KMT2D (lysine methyltransferase 2D): green, (monoallelic; Kabuki syndrome 1, MIM#	147920) PMID:29907798
- MAFA (MAF bZIP transcription factor A): green, (monoallelic; Insulinomatosis and diabetes mellitus, OMIM #:147630)
- MAGEL2 (MAGE family member L2): green, (monoallelic; Schaaf-Yang syndrome, MIM#	615547) PMID:25473036 PMID:29599419
- MEN1 (menin 1): green, (monoallelic; Insulinoma; Multiple endocrine neoplasia 1, MIM# 131100) PMID:20301710
- MPI (mannose phosphate isomerase): red, (biallelic; Congenital disorder of glycosylation, type Ib, MIM# 602579) PMID:0980531
- NSD1 (nuclear receptor binding SET domain protein 1): green, (monoallelic; Sotos syndrome (OMIM#117550)) PMID:30719864
- PGM1 (phosphoglucomutase 1): green, (biallelic; Congenital disorder of glycosylation, type It, OMIM# 614921) PMID:24499211 PMID:27206562
- PMM2 (phosphomannomutase 2): green, (biallelic; Polycystic Kidney Disease; Hyperinsulinemic Hypoglycemia)
- SLC16A1 (solute carrier family 16 member 1): green, (both monoallelic and biallelic; Erythrocyte lactate transporter defect, MIM# 245340; Hyperinsulinemic hypoglycaemia, familial, 7, MIM# 610021) PMID:25390740 PMID:32170320
- SLC25A36 (solute carrier family 25 member 36): green, (biallelic; Hyperinsulinemic hypoglycemia, familial, 8 - MIM#620211) PMID:34971397 PMID:34576089
- TRMT10A (tRNA methyltransferase 10A): red, (biallelic; Microcephaly, short stature, and impaired glucose metabolism 1, MIM#	616033) PMID:25053765
- UCP2 (uncoupling protein 2): amber, (monoallelic; Hyperinsulinism) PMID:19065272
- YARS1 (tyrosyl-tRNA synthetase 1): red, (biallelic; Infantile-onset multisystem neurologic, endocrine, and pancreatic disease 2, MIM# 619418)
